Transcription factor: ZNF408 (zinc finger protein 408)
Species: Homo sapiens
Database: ChEA3 tissue library, cervix
Content: genes co-expressed with the factor in samples of this tissue

Co-expressed genes (300):
TMOD4, SSR4P1, ZNF319, MED26, NKIRAS2, SEBOX, WDR38, DNM1P38, LINC03040, RPL7P30, RP11-779O18.2, SPATA2, CRIPTOP7, BTBD18, ELOCP28, TSSK6, CTC-571O20.1, SENP3-EIF4A1, RP11-697E2.6, FOXC2, DOC2GP, HMBS, RP11-779O18.4, NUP210L, RP11-478H13.4,
AC019206.1, STK16, ZNF668, BEST4, CRIPTOP2, RP11-98D18.7, AC073072.1, RP11-744K17.8, CES1P2, RP11-200A13.3, NENFP1, PCP2, ZNF263, RP11-760D2.12, ARC, C12orf57, RPL7AP65, RP13-122B23.9, RPL29P2, NOP16, LL0XNC01-138C3.2, RP11-745A24.1, H1-12P, ARPC5L, RP11-22C8.1,
RPL29P14, CIMAP1A, TGIF1, RPL3L, MYL6BP1, ST7L, RP11-408I18.9, TMEM190, H2BC16P, RP11-5P18.1, IFITM9P, RP11-434D2.9, CHRNG, AC012314.19, TLCD1, RPS2P6, SLC25A44, DNAJC30, TUBB1, HIGD1AP13, AC004980.7, OR8B9P, RP11-479I16.2, RP11-548K12.6, ZC3H12A,
TMEM95, TOB2P1, RP11-505K9.3, RP13-488H8.1, AC073063.10, BRF2, TMPOP2, GARIN5B, CLDN19, LEKR1, H2BC20P, EIF1AD, DDX28, TTLL13, GPANK1, ADAM24P, RP11-1109M24.12, B3GALT4, MARCHF10, MOCS3, MXD3, MTND1P9, RNF167, JMJD6, H4C15,
PABPC1P1, AP001187.11, FOXL1, RP11-314N13.10, OR7E18P, DQX1, DPRXP1, SPEF1, ABLIM2, RP11-305E17.4, TPI1P2, UFSP1, RAB41, NTRK1, ZNF79, CABLES2, TTC21A, H4C7, ICE2P1, RP11-667M19.4, CYCSP2, RP11-430L17.1, ZNHIT2, HCFC1R1, BRPF1,
RP11-574K11.27, NUAK2, NIFKP9, HEXIM2, TP53TG5, RPS20P21, CEBPE, GNB3, ADGRF3, RP3-522J7.5, ZNF530, MLLT11, TREHP1, GDF9, CATSPERH, TMT1AP1, AP000662.9, THRSP, C10orf55, HIGD1AP5, SH2D2A, CH17-53B9.4, MED9, AL358852.1, TTLL9,
TULP1, HASPIN, PIGZ, TMEM238, RP11-63K6.1, RP11-548K12.4, RP11-1017G21.3, PTGDR2, AC005786.3, GNG7, DUSP4, RHOQP1, TIGD6, RP11-864G5.7, SMG8, RNF225, CTC-308K20.4, MAGEA2B, NANOS3, CAND2, CFAP57, TAF10, H2AC1, ZFAND2B, RBM4,
RP11-480D4.4, AQP2, RP11-466G12.3, LL0XNC01-39B3.1, SLA2, RPL27A, TRIM11, ISG20L2, LLNLR-271C9.1, ZMYND19P1, EPB42, NFKBIE, CPA2, ASTL, RP11-745A24.3, TSGA10IP, ABHD14A-ACY1, MRPS10P1, SURF1, KLF3P2, GPR61, DIS3L2P1, AC138744.2, COMMD5, MCCD1,
H4C10P, AC083855.5, ZAR1L, MRPL53P1, FAM86B3P, KCNJ18, PEX10, H2BC1, ING1, BIRC7, DNM1P34, AC090958.1, POM121B, AF131216.1, FBXL12, RPL31P47, HIGD2B, CSTF2T, C11orf68, KCNJ12, S100A1, ARIH2OS, ZNF304, FTLP8, ZNF394,
SLC10A1, MECOM, CH17-38B12.4, PRR13P2, RNF151, ATP6V0A4, TRIM58, TEX22, CTC-308K20.3, PEX12, PPP1R1B, RPL23AP30, BEST1, PSD, VN1R2, ELP6, DBIL5P, GADD45B, DUSP8P5, GARIN4, RPL7P42, RPS15AP11, ALG1L13P, ATG101, TPH2,
DCPS, KLK4, CT83, RP11-109L13.5, RP11-680G24.4, TMEM11, BCL3, LARP1P1, LNP1, WSCD1, FSHR, AIFM3, CDKN2AIP, ARMC7, ZNF576, SLC25A24P2, ZNF689, TCIM, SSR1P2, CFAP141, ZSCAN25, SYS1, RP1-130L23.1, STX16-NPEPL1, RTEL1-TNFRSF6B,
RP11-299J3.6, ZKSCAN5, INPP5D, AC107081.1, PHLDA2, PMPCA, FAM86MP, TDRD10, SBK1, SACK1C, ARFIP2, KCNN2, RP11-173M1.5, ANAPC15, ACSM6, AC109631.1, MAP2K3, CALR3, RP11-79P5.10, RP11-407P18.1, FMNL1, UQCC3, HMGB3P5, SBDSP1, ABHD17AP3
